# MP_ENLARGED_SPERM_HEAD

Organism: Mus musculus
Source: MSigDB 2026.2.Mm, Mammalian Phenotype Ontology

increased size of the head segment of the sperm cell

Members (11):
- Meig1 (meiosis expressed gene 1)
- Agfg1 (ArfGAP with FG repeats 1)
- Nf1 (neurofibromin 1)
- Tex38 (testis expressed 38)
- Hipk4 (homeodomain interacting protein kinase 4)
- Arrdc5 (arrestin domain containing 5)
- Oca2 (oculocutaneous albinism II)
- Ido1 (indoleamine 2,3-dioxygenase 1)
- Bmi1 (Bmi1 proto-oncogene, polycomb ring finger)
- Fshr (follicle stimulating hormone receptor)
- Ing2 (inhibitor of growth family, member 2)

Exact source: MP:0009233
